Organism: Homo sapiens
Source: Enrichr library Jensen COMPARTMENTS
Set type: proteins located in a subcellular compartment
Resource: http://compartments.jensenlab.org/

Genes (86):
ABCA1, ADAM8, AMBRA1, ANXA11, ANXA3, ATG12, ATG14, ATG5, ATP6V0A1, ATP6V0A2, ATP6V0A4, ATP6V0B, ATP6V0C, ATP6V0D1, ATP6V0D2, ATP6V0E1, ATP6V0E2, B2M, BECN1, C3W5P5, CD36, CLCN3, CORO1A, CYBA, CYBB,
DMBT1, DNM2, FMNL1, HLA-A, HLA-B, HLA-C, HLA-E, HLA-F, HLA-G, INPP5B, IRGM, ITGAV, ITGB5, LAMP1, LAMP2, LTF, NCF1, NCF2, NCF4, OCRL, PIK3C3, PIK3R4, RAB10, RAB11A, RAB11B,
RAB11FIP1, RAB14, RAB20, RAB22A, RAB23, RAB31, RAB32, RAB34, RAB38, RAB39A, RAB43, RAB5A, RAB7A, RAB8A, RAB8B, RAB9A, RAB9B, RAC2, RILP, SLAMF1, SLC11A1, SNX3, SRGAP2, STX12, STX6,
SYK, SYT11, SYT7, TLR1, TLR2, TLR6, TLR7, TLR9, UNC93B1, UVRAG, VAMP7

Gene list: Phagocytic vesicle
